Disease: Female Urogenital Diseases
Species: Homo sapiens
Database: Comparative Toxicogenomics Database
Identifier: MESH:D052776

Marker or mechanism genes (18):
- BMPR1A (bone morphogenetic protein receptor type 1A): PMID 16002989
- HOXA13 (homeobox A13): PMID 16002989
- AMH (anti-Mullerian hormone): PMID 16002989
- WNT5A (Wnt family member 5A): PMID 16002989
- ESR1 (estrogen receptor 1): PMID 16002989
- TIMP1 (TIMP metallopeptidase inhibitor 1): PMID 16002989
- LIF (LIF interleukin 6 family cytokine): PMID 16002989
- IGF1 (insulin like growth factor 1): PMID 16002989
- AMHR2 (anti-Mullerian hormone receptor type 2): PMID 16002989
- PAX2 (paired box 2): PMID 16002989
- TP63 (tumor protein p63): PMID 16002989
- LHX1 (LIM homeobox 1): PMID 16002989
- EMX2 (empty spiracles homeobox 2): PMID 16002989
- HOXA11 (homeobox A11): PMID 16002989
- MSX2 (msh homeobox 2): PMID 16513791
- WNT4 (Wnt family member 4): PMID 16002989
- WNT7A (Wnt family member 7A): PMID 16002989
- HOXA10 (homeobox A10): PMID 16002989
